negative regulation of immunoglobulin production
Mus musculus, Gene Ontology annotations

Any process that stops, prevents, or reduces the frequency, rate, or extent of immunoglobulin production.

Identifier: GO:0002638
Synonyms: down regulation of immunoglobulin production; down-regulation of immunoglobulin production; downregulation of immunoglobulin production
Parent terms: is a regulation of immunoglobulin production; is a negative regulation of production of molecular mediator of immune response
Regulates: negatively regulates immunoglobulin production
Child terms with annotated genes: negative regulation of isotype switching (4)
Aspect: biological process
Evidence codes: IEA electronic annotation; IGI genetic interaction; IMP mutant phenotype; ISO sequence orthology

Genes annotated directly (11):
- Zpbp2 (zona pellucida binding protein 2): acts upstream of or within, IMP (occurs in female organism; has input IgE immunoglobulin complex, circulating) PMID:29536159
- Ifnb1 (interferon beta 1, fibroblast): involved in, ISO
- Siglecg (sialic acid binding Ig-like lectin G): involved in, IGI with Cd22 (has target end location blood serum; has input UniProtKB:P01872) PMID:20200274
- Fcgr2b (Fc receptor, IgG, low affinity IIb): acts upstream of or within, IMP (negatively regulates immunoglobulin production) PMID:12385742
- Il13ra2 (interleukin 13 receptor, alpha 2): acts upstream of or within, IMP PMID:15944273
- Vpreb3 (V-set pre-B cell surrogate light chain 3): acts upstream of or within, ISO
- Prkdc (protein kinase, DNA activated, catalytic polypeptide): involved in, ISO; IEA
- Il33 (interleukin 33): involved in, IGI with Apoe PMID:18268038
- Cd22 (CD22 antigen): involved in, IGI with Siglecg (has target end location blood serum; has input UniProtKB:P01872) PMID:20200274
- Lilrb4a (leukocyte immunoglobulin-like receptor, subfamily B, member 4A): involved in, IMP PMID:24935931
- Tmbim6 (transmembrane BAX inhibitor motif containing 6): involved in, IMP PMID:19328063

Further genes annotated to more specific terms (4):
Bcl6, Foxp3, Ndfip1, Parp3
